Relations of Homo sapiens SCG3 in MSigDB transcription factor motif sets, through Pathway Commons

SCG3 has its expression controlled by EBF2; FOXA1; FOXD3; FOXF2; FOXI1; FOXJ1; FOXJ2; FOXO4; FOXQ1; LEF1; MEF2A; SPI1; TCF4.